Compound: S-[2-(2-methylanilino)-2-oxoethyl] carbamothioate
Species: Homo sapiens
Database: DSigDB
Evidence: PubChem bioassay activity

Targets (5):
- MAPT (microtubule associated protein tau): Potency 25.1189 uM
- EIF2AK3 (eukaryotic translation initiation factor 2 alpha kinase 3)
- ALDH1A1 (aldehyde dehydrogenase 1 family member A1): Potency 0.7943 uM
- VDR (vitamin D receptor): Potency 25.1189 uM
- PRMT1 (protein arginine methyltransferase 1)
